Gene list: neoplasm of the colon
Species: Homo sapiens
Database: Harmonizome dataset HPO Gene-Disease Associations
Link: http://compbio.charite.de/hpoweb/showterm?id=HP:0100273
Set type: phenotype
Association: gene-phenotype associations by mapping disease genes to disease phenotypes
Measurement: association by data aggregation

Genes (34):
- COL14A1 (collagen type XIV alpha 1 chain)
- MSH2 (mutS homolog 2)
- MLH3 (mutL homolog 3)
- AXIN2 (axin 2)
- BUB1 (BUB1 mitotic checkpoint serine/threonine kinase)
- STK11 (serine/threonine kinase 11)
- PMS2 (PMS1 homolog 2, mismatch repair system component)
- AAGAB (alpha and gamma adaptin binding protein)
- BUB1B (BUB1 mitotic checkpoint serine/threonine kinase B)
- MUTYH (mutY DNA glycosylase)
- LRRFIP2 (LRR binding FLII interacting protein 2)
- MDM2 (MDM2 proto-oncogene)
- DNASE1L3 (deoxyribonuclease 1L3)
- TGFBR2 (transforming growth factor beta receptor 2)
- KIT (KIT proto-oncogene, receptor tyrosine kinase)
- KRAS (KRas proto-oncogene, GTPase)
- PDGFRA (platelet derived growth factor receptor alpha)
- BMPR1A (bone morphogenetic protein receptor type 1A)
- PMS1 (PMS1 homolog 1, mismatch repair system component)
- BUB3 (BUB3 mitotic checkpoint protein)
- PIK3CA (phosphatidylinositol-4,5-bisphosphate 3-kinase catalytic subunit alpha)
- TP53 (tumor protein p53)
- GREM1 (gremlin 1, DAN family BMP antagonist)
- RPS19 (ribosomal protein S19)
- SDHB (succinate dehydrogenase complex iron sulfur subunit B)
- EPCAM (epithelial cell adhesion molecule)
- CEP57 (centrosomal protein 57)
- MSH6 (mutS homolog 6)
- CHEK2 (checkpoint kinase 2)
- SDHC (succinate dehydrogenase complex subunit C)
- SMAD4 (SMAD family member 4)
- APC (APC regulator of Wnt signaling pathway)
- SDHA (succinate dehydrogenase complex flavoprotein subunit A)
- MLH1 (mutL homolog 1)
